GOBP_REGULATION_OF_SYNAPTIC_ASSEMBLY_AT_NEUROMUSCULAR_JUNCTION
Homo sapiens, MSigDB 2026.2.Hs, GO biological process

regulation of synaptic assembly at neuromuscular junction

Exact source: GO:0008582

Members (7):
- AGRN (agrin)
- LIN7A (lin-7 cell polarity scaffold A)
- LIN7B (lin-7 cell polarity scaffold B)
- LIN7C (lin-7 cell polarity scaffold C)
- MUSK (muscle associated receptor tyrosine kinase)
- MYCBP2 (MYC binding protein 2)
- PDZD11 (PDZ domain containing 11)
